Organism: Homo sapiens
Source: Enrichr library GO Biological Process 2026
Set type: genes annotated to a Gene Ontology biological process
Resource: http://www.geneontology.org/

Genes (58):
LIPG, ACAD11, ACBD5, ENPP2, PLPP1, PLPP2, ACER2, PLA1A, ACAD10, ABHD12, ABHD15, SGPL1, SGPP2, ALDH3B2, LPIN2, ACOX1, ANGPTL3, PLD2, FUCA1, APOA4, ACOT8, LPIN1, LIPH, FAAH, LIPI,
CYP1A1, PNLIPRP2, PLA2G1B, PLA2G15, GBA1, PPT1, LIPE, AOAH, MGST2, SMPD2, PLPP3, SGPP1, CYP1A2, SCARB2, CYP1B1, PLIN1, ACADL, HSD11B1, APOA2, ACOT7, NAGA, PLD1, STS, NUDT19, ALDH3B1,
SMPDL3B, CYP3A4, ACER1, PPARD, SIRT2, LPIN3, ECI2, PLAAT3

Set: Lipid Catabolic Process (GO:0016042)
